GO term: polyadenylation-dependent ncRNA catabolic process
Species: Danio rerio
Database: Gene Ontology annotations
Description: The chemical reactions and pathways resulting in the breakdown of a noncoding RNA (ncRNA) molecule, initiated by the enzymatic addition of a sequence of adenylyl residues (polyadenylation) at the 3' end the target ncRNA.
Identifier: GO:0043634
Parent terms: is a polyadenylation-dependent RNA catabolic process
Aspect: biological process
Evidence codes: IBA biological aspect of ancestor

Genes annotated directly (1):
- tent4b (terminal nucleotidyltransferase 4B): involved in, IBA
